Organism: Danio rerio
Source: ZFIN single-gene phenotypes, by affected structure or process
Aspect: biological process

Genes whose perturbation gives this phenotype (2):
- lrp4 (low density lipoprotein receptor-related protein 4): (process quality) li1Tg + MO1-lrp4 ZDB-PUB-181018-5
- slc20a1a (solute carrier family 20 member 1a): (disrupted) li1Tg + MO1-slc20a1a ZDB-PUB-200828-26; (disrupted) AB/TL + MO1-slc20a1a ZDB-PUB-200828-26

Further genes annotated to more specific terms (83):
pals1a, brca2, lmx1bb, prkci, wt1a, tekt1, apol1, bbs9, daam1a, pax2a, kif14, vhl, hnf1ba, bbs10, dnaaf1, sox32, hdgfl3, bbs1, etv4, bbs4, atg5, pdx1, tnnt2a, anks3, cd2ap,
gli2a, anln, tsc1a, abrab, ift54, etv5a, mpped2, camk2g1, yap1, rac1b, nphs2, tbx16, inpp5e, ccnc, osr1, wt1b, usp38, sim1a, cdh17, bmp4, nphp1, slc7a9, myh9a, dis3l2, pkd1a,
pkd2, cxxc5a, tdgf1, fn1a, septin15, coq8b, aldh1a2, podxl, tmem260, hdac5, nphs1, foxc1a, tbxta, cyp26a1, bbs7, wwtr1, six2a, ahi1, ift88, casp9, llgl2, bbs2, noto, elovl1b, stx16,
shroom3, efhc2, elmo1, irx3b, ezrb, cdh6, psmd12, pdgfrb

Phenotype: renal system development
The process whose specific outcome is the progression of the renal system over time, from its formation to the mature structure. The renal system maintains fluid balance and contributes to electrolyte balance, acid/base balance, and disposal of nitrogenous waste products. In humans, the renal system comprises a pair of kidneys, a pair of ureters, urinary bladder, urethra, sphincter muscle and associated blood vessels.
Identifier: GO:0072001
Parent terms: is a system development; is a animal gross anatomical part developmental process
Child terms with annotated genes: kidney development (83); renal filtration cell differentiation (9); renal tubule development (16); renal system vasculature development (1)
